# mechanosensory neuron of femoral chordotonal organ

Organism: Drosophila melanogaster
Source: Alliance of Genome Resources curated wild-type expression

Mechanosensory neuron that innervates a scolopidium of a femoral chordotonal organ. Each scolopidium is innervated by two such neurons (Shanbhag et al., 1992; Kuan et al., 2020). There are around 135 per leg and they project through the leg nerve to the ventral nerve cord, with a small minority (3-4) continuing to the brain (Mamiya et al., 2018; Phelps et al., 2021). They are cholinergic proprioceptive sensory neurons (Mamiya et al., 2018; Agrawal et al., 2020).

Genes expressed here (6):
- Calx (Na/Ca-exchange protein): (adult stage, immunohistochemistry) PMID:26028119
- iav (inactive): (adult stage, in situ reporter) PMID:26919434; (adult stage, in situ reporter) PMID:33263281
- Ir25a (Ionotropic receptor 25a): (adult stage, in situ reporter) PMID:26580016; (adult stage, immunohistochemistry) PMID:26580016
- nocte (no circadian temperature entrainment): (adult stage, in situ reporter) PMID:26580016
- nompC (no mechanoreceptor potential C): (adult stage, in situ reporter) PMID:26580016
- Trpgamma (Transient receptor potential cation channel gamma): (adult stage, immunohistochemistry) PMID:26028119; (adult stage, in situ reporter) PMID:26028119

Identifier: FBbt:00048051
Synonyms: FeCO; FeCO neuron
Parent terms: is a mechanosensory neuron of leg chordotonal organ; is a proprioceptive sensory neuron; is a adult cholinergic neuron
